Organism: Macaca mulatta
Source: Gene Ontology annotations
Aspect: biological process
Evidence codes: IBA biological aspect of ancestor; IEA electronic annotation

Genes annotated directly (3):
- NGB (neuroglobin): involved in, IBA
- CYGB (cytoglobin): involved in, IEA
- HBB (hemoglobin subunit beta): involved in, IEA; IBA

Genes annotated directly: involved in, IBA; IEA (7):
- HBA (hemoglobin, alpha 2)
- HBA1 (hemoglobin subunit alpha 1)
- HBE1 (hemoglobin subunit epsilon 1)
- HBG2 (hemoglobin, gamma G)
- HBM (hemoglobin subunit mu)
- HBQ1 (hemoglobin subunit theta 1)
- MB (myoglobin)

GO term: oxygen transport
The directed movement of oxygen (O2) into, out of or within a cell, or between cells, by means of some agent such as a transporter or pore.
Identifier: GO:0015671
Parent terms: is a gas transport
